DLX4 (Homo sapiens): relations recorded in MSigDB transcription factor motif sets

DLX4 has its expression controlled by EGR1; ELK1; ESRRA; GABPA; GABPB2; IRF1; IRF2; IRF7; MAZ; SP1; SPI1; STAT5A; STAT5B; TCF3.